Organism: Rattus norvegicus
Source: Gene Ontology annotations
Aspect: biological process
Evidence codes: IDA direct assay; IMP mutant phenotype; ISO sequence orthology

Genes annotated directly (3):
- Ptn (pleiotrophin): involved in, IDA PMID:27671118
- Fas (Fas cell surface death receptor): involved in, IMP PMID:18692025
- Matn2 (matrilin 2): acts upstream of or within, ISO

GO term: dendrite regeneration
The regrowth of dendrites in response to their loss or damage.
Identifier: GO:0031104
Parent terms: is a dendrite development; is a neuron projection regeneration
